GO Molecular Function Annotations 2025
Organism: Homo sapiens
Source: Harmonizome
curated annotations of genes with molecular functions

ALG6, ALG8 (dolichyl-phosphate-glucose-glycolipid alpha-glucosyltransferase activity)
FLAD1 (FMN adenylyltransferase activity; Catalysis of the reaction: ATP + FMN = diphosphate + FAD. (Gene Ontology, GO_0003919))
CS (citrate synthase activity; Catalysis of the reaction: acetyl-CoA + H2O + oxaloacetate = citrate + CoA. (Gene Ontology, GO_0036440))
ADH7, AOX1, FMO5 (aldehyde oxidase activity; Catalysis of the reaction: an aldehyde + H2O + O2 = a carboxylic acid + hydrogen peroxide. (Gene Ontology, GO_0004031))
UFC1 (UFM1 conjugating enzyme activity)
ASIC2, ASIC3 (pH-gated sodium channel activity)
PADI1, PADI2, PADI3, PADI4, PADI6 (protein-arginine deiminase activity; Catalysis of the reaction: protein L-arginine + H2O = protein L-citrulline + NH3. (Gene Ontology, GO_0004668))
BBOX1 (gamma-butyrobetaine dioxygenase activity; Catalysis of the reaction: 2-oxoglutarate + 4-(trimethylammonio)butanoate + O(2) = carnitine + CO(2) + succinate. (Gene Ontology, GO_0008336))
SC5D (delta7-sterol 5(6)-desaturase activity)
AQP8, AQP9, SLC14A1 (urea channel activity; Catalysis of facilitated diffusion of urea (by an energy-independent process) involving passage through a transmembrane aqueous pore or channel without evidence for a carrier-mediated mechanism. (Gene Ontology, GO_0015265))
ALOX12 (hepoxilin-epoxide hydrolase activity; Catalysis of the reaction: (5Z,9E,14Z)-(8x,11R,12S)-11,12-epoxy-8-hydroxyicosa-5,9,14-trienoate + H2O = (5Z,9E,14Z)-(8x,11x,12S)-8,11,12-trihydroxyicosa-5,9,14-trienoate. (Gene Ontology, GO_0047977))
LRP8, VLDLR (reelin receptor activity; Combining with the secreted glycoprotein reelin, and transmitting the signal from one side of the membrane to the other to initiate a change in cell activity. (Gene Ontology, GO_0038025))
CCL11, CCL24, CCL26, CCL27, NARS1 (CCR3 chemokine receptor binding)
NADSYN1 (NAD+ synthase (glutamine-hydrolyzing) activity; Catalysis of the reaction: ATP + deamido-NAD+ + L-glutamine + H2O = AMP + diphosphate + NAD+ + L-glutamate. (Gene Ontology, GO_0003952))
CXCR1, CXCR2 (interleukin-8 receptor activity; Combining with interleukin-8 and transmitting the signal from one side of the membrane to the other to initiate a change in cell activity. (Gene Ontology, GO_0004918))
IPMK, ITPK1, ITPKA, ITPKB, ITPKC (inositol trisphosphate kinase activity; Catalysis of the reaction: inositol trisphosphate + ATP = inositol tetrakisphosphate + ADP. (Gene Ontology, GO_0051766))
APOE, LRPAP1, PCSK9, RELN (very-low-density lipoprotein particle receptor binding; Interacting selectively and non-covalently with a very-low-density lipoprotein receptor. (Gene Ontology, GO_0070326))
FCAR (IgA receptor activity)
IL22RA2 (interleukin-22 binding; Interacting selectively and non-covalently with interleukin-22. (Gene Ontology, GO_0042017))
SQLE (squalene monooxygenase activity; Catalysis of the reaction: H(+) + NADPH + O(2) + squalene = (S)-2,3-epoxysqualene + H(2)O + NADP(+). (Gene Ontology, GO_0004506))
DPM1 (dolichyl-phosphate beta-D-mannosyltransferase activity; Catalysis of the reaction: GDP-mannose + dolichyl phosphate = GDP + dolichyl D-mannosyl phosphate. (Gene Ontology, GO_0004582))
AGL (4-alpha-glucanotransferase activity; Catalysis of the transfer of a segment of a (1->4)-alpha-D-glucan to a new 4-position in an acceptor, which may be glucose or (1->4)-alpha-D-glucan. (Gene Ontology, GO_0004134))
GCHFR (GTP cyclohydrolase binding; Interacting selectively and non-covalently with a GTP cyclohydrolase. (Gene Ontology, GO_0044549))
CNTFR, IL11RA, IL6R (interleukin-11 binding; Interacting selectively and non-covalently with interleukin-11. (Gene Ontology, GO_0019970))
IP6K1, IP6K2, IP6K3, PPIP5K1, PPIP5K2 (inositol-1,3,4,5,6-pentakisphosphate kinase activity; Catalysis of the reaction: ATP + 1D-myo-inositol 1,3,4,5,6-pentakisphosphate = ADP + diphospho-1D-myo-inositol tetrakisphosphate. The isomeric configuration of diphospho-1D-myo-inositol tetrakisphosphate is unknown. (Gene Ontology, GO_0000827))
GPNMB (neuromedin B receptor binding; Interacting selectively and non-covalently with a neuromedin B receptor. (Gene Ontology, GO_0031710))
SLPI (mannose-6-phosphate isomerase activity; Catalysis of the reaction: D-mannose 6-phosphate = D-fructose 6-phosphate. (Gene Ontology, GO_0004476))
KAT2A (peptide N-succinyltransferase activity)
AADAT (2-aminoadipate transaminase activity; Catalysis of the reaction: 2-oxoglutarate + L-2-aminoadipate = 2-oxoadipate + L-glutamate. (Gene Ontology, GO_0047536))
SLC28A1, SLC28A2, SLC28A3, SLC29A1 (nucleobase:monoatomic cation symporter activity)
